Set: Copula pyramidis, molecular layer
Species: Mus musculus
Database: Enrichr library Allen Brain Atlas
Set type: genes expressed above or below the brain average in a brain structure
Resource: http://www.brain-map.org/

Up-regulated or higher (301):
Piwil4, Plch2, Zcchc4, Grik4, Hyls1, Ctsz, Dpf3, Prr15, Mtus1, Phf8, Tnc, Zmiz1, Prc1, LOC100507656, Clec14a, Robo4, Pcdhga9, Cbll1, Pitpnm1, Foxi3, Fgd3, Pcolce, Zfp36l1, Casq2, Mybpc3,
Cep76, Pcp2, Pi16, Syde1, Itpripl2, Icmt, Tada2a, Tmem145, C3ORF58, Icam1, En2, Plekhg6, KIAA2026, Gpat3, Garin1b, Runx1t1, Pbk, Itgal, Ubn2, Fam107b, Ascc3, Tmem208, Metrn, Prdm14, Adgre5,
Timp4, CLCA4, Lrrc20, Ptprm, Slc4a4, Etv4, Hey2, Glipr1l2, Phc2, Brms1, Rhod, Zic2, Slc9a3, Cbln1, Wfdc2, Slc31a1, Gng13, Exoc3l2, Stk17b, Fitm1, Reln, Taf1c, Aff1, Ceacam1, Pde5a,
Gdf10, Pycr1, Psd2, Max, Ankrd22, Trat1, Syne1, Mybpc1, Rab3d, Fam161a, Zbtb44, Cldn1, Dusp10, Cdt1, Dnajc3, Fem1c, Cenpp, Dap, Trpc3, Arhgap5, Msx1, Nkain4, Zic1, Mmp25, Nobox,
Kcnt1, Il16, Rilp, Neurod1, Card9, Nat8b-ps, Krt40, Cdc42ep4, Rftn2, Pcdhga8, Adam2, Tatdn3, C16ORF95, Kl, Nrm, Rdh11, Cdh15, Vim, Lrrc52, Spem1, Impdh1, Taf4b, Ms4a1, Serpinb9, Zfp687,
Rtel1, Fam107a, Abcc4, Kcnk1, Slc20a2, Ly6d, Or51b6, Tmem225, Itgb2, Upk3b, Or4c3, Zfp518a, Atp2a3, Slc22a4, Mpzl1, C15ORF41, Pon3, Krt26, Hsd11b1, Cldn14, Astn2, St8sia2, Zan, Rfx4, Ptch1,
Morc4, C7ORF62, Cherp, Tcn2, Als2, Fmod, S100g, Dusp5, Ankrd60, Slc24a1, Selenom, A2m, Elmod3, Hipk2, Mmp24, Stap2, Cd300a, Cry1, Grin2c, Foxd4, Phldb2, Hepacam, Dll4, Adam32, Arsi,
Snrk, Nbr1, Ly75, Chn2, Slc1a6, Dgkd, Scaf11, Ildr1, St3gal2, Serpinh1, Lhx1, Acot2, Lgi4, Dnajc12, Treml1, Specc1, Ptprr, Wnt3, Cnksr3, Slc26a1, Cdh5, Acadsb, C18ORF25, Pkp3, KRTAP13-2,
Paqr6, Hcn4, Atp2b3, Ablim1, Grid2, Chd7, Cdkn1b, Plxdc1, Fbxo24, Unk, Rprd1b, Nfe2, Krt5, B9d1, Enam, Fgf7, Prex2, Spast, Stk36, Lrrc18, Grik2, Btg1, C4ORF51, Dnm3, Rnf112,
Cadm3, Ptprc, Tas2r146-ps1, Ace, Iglon5, Phactr4, Sox14, Sumo3, Pcgf5, Gnpda2, Zic5, Il17d, Mlph, Appl2, C14ORF39, Rgl3, C17ORF97, Il1rl2, Lcat, Ntn3, Nfe2l3, Snrnp200, Htr5a, Git2, Mto1,
Smarcd2, Pfas, Slc24a5, Gabpb2, Fzd4, Asph, Ghrh, Exph5, Hoxc9, Golt1a, B3galnt2, Dao, Arhgap31, Rusc1, Tjp2, Isx, Arap1, Slc16a9, Col18a1, Atn1, Grm4, Ccna1, Sil1, C11ORF70, Fndc8,
Cyth3, C2ORF82, Galnt13, Prdm16, Sned1, Ffar2, Erc1, Rbl2, Qtrt2, Cep295nl, C12ORF29, Lfng, Gprc5c, Krt39, Odf2, B3gnt5, C1ORF21, Hbegf, Bnc1, C20ORF173, Spata22, Coro2b, Kcnn3, Pcgf2, Papolb,
C10ORF128

Down-regulated or lower (300):
Kansl1, Rbm6, Atp6v1e1, Cops6, Ptprn, Stau2, Galntl6, Stx1a, Bex3, Htr1a, Myl6, Hdgfl2, Ly6h, Txndc5, Sumo1, Slc25a11, Stx7, Dynll1, Map6d1, Dctn3, Pnma8b, Ppp1r14c, Rtn3, Uqcrc1, Kifc2,
Adcy2, Hdac3, Mospd3, Esd, Tbc1d13, Sox12, Gramd1a, Ddx39a, Rpl8, Ap2m1, Flii, KIAA1467, Zfyve16, Nipal3, Frat1, Grid1, Mtmr6, Arpc1a, Brd8, Prickle2, Prkar1b, Swi5, Crtac1, Rps11, Dhx9,
Zfp365, Pgam1, Cer1, Akap11, Ralyl, Slc6a7, Dct, Mapk8ip3, Pla2g6, Atp6v1a, Fkbp3, Crhbp, Pld3, Spryd3, Ttc3, Fgf3, Erp44, Rps23, Sema6a, Col6a2, Mdh2, Mycbp2, Ppia, Amph, Tmem179,
Wdr6, Anapc4, Snapc1, Nsfl1c, Atp8b2, Olfm2, Snurf, Fbxw11, Hsph1, Epm2aip1, Dnajc21, Marchf6, Dhx30, B3galnt1, Ankrd13d, Tceal6, Cacna1h, Tsc22d1, Tppp, Fbxo44, St8sia3, Wdr47, Spock2, Ppp1r9a, Cmas,
Atp13a2, Trpc4ap, Ica1l, Cacna2d1, Aarsd1, Fbxo25, Keap1, Amfr, Hectd2, Syn1, Syt13, Anapc2, Kidins220, Sdf4, Cpne5, Creld1, Apc2, Tcea2, Cacnb3, Vgf, Uchl1, Coq7, Eef1b2, Nsf, Fdps,
Ccdc124, Pcdh11x, Adcyap1r1, Sgsm1, Rpl23, Wnt8a, Usp11, Mapk9, Atp6v1b2, Pam, Ube2o, Erh, Dpf1, Wrnip1, Rab2a, Trp53bp1, Galnt14, Shoc2, Lrrc7, Ppfia3, Agpat4, Fbxo3, N4bp2l2, Etnk1, Hbs1l,
Hsd17b10, Atp6v1h, Cpne6, Hap1, Cdh13, Marcksl1, Pcsk1n, Chd5, Mrpl4, Lrp3, Srsf3, Kansl2, Nop56, Ndufb9, TUBA3E, Fstl5, Rpl30, Slc35a1, Eif3i, Atg13, Prmt2, Akt1, Bub3, Atp11b, Cit,
Thoc3, Ndn, Bscl2, Dohh, Eipr1, Ccdc28a, Enah, Sfxn3, Dusp26, Megf8, Csnk1e, Csmd3, Tro, Cstf2, Ipo9, Stx12, Stmn1, Lta4h, Slc25a12, Pi4ka, Cdh10, Lmtk3, Hk1, Exosc2, Sult4a1,
Asphd2, Stard4, Dync1li1, Mrps26, Ncald, Espl1, Abhd14b, Rpl27a, Tubg2, Atl1, Cyc1, Rrp7a, Prkacb, Dpysl2, Kcnt2, Tubb2a, Sh3glb2, Hnrnpd, Zwint, Flot2, Magee1, Exosc5, Armcx2, Fam50a, Stard3nl,
Sez6l2, Zfp280d, Hirip3, Eid3, Dbnl, Evl, Nin, Cyb5b, Col25a1, Rps8, Naca, Prelid1, Cox7a2, Mapt, Ylpm1, Use1, Camk2d, Rab3gap1, Smap2, Tubgcp3, Disp2, Rab3c, Dbn1, Kdm4b, Ids,
Plpp2, Rasgrf2, Cbln2, Psmb4, Lrrc45, Bccip, Nat8l, Ripply3, Dynlrb1, Usp22, Ankrd46, Rab27b, Noc3l, Cct5, Cox4i1, Col16a1, Pdlim7, Ttc14, Tcf25, Polb, Fscn1, Cd1d1, Dync1h1, Eml2, Psmb5,
Rpap3, Sgsm2, Zdbf2, Arhgef1, Hdac11, Gps1, Dvl1, Spcs2, Psd, Bin1, Med19, Stx17, Thap4, Rab6a, Stk32c, Fto, Ipo4, Mis12, Commd10, Erbb4, Ftsj3, Scn3b, Rps14, Pafah1b2, Cox7a2l
